DG(20:3(8Z,11Z,14Z)/18:3(9Z,12Z,15Z)/0:0)
Homo sapiens, Harmonizome dataset HMDB Metabolites of Enzymes

Link: http://www.hmdb.ca/metabolites/HMDB07482
Set type: metabolite
Association: protein-metabolite associations by manual literature curation
Measurement: association by literature curation

Genes (120):
AGK, AKAP13, ARAF, ARHGAP29, ARHGAP45, ARHGEF2, ARHGEF28, AWAT1, AWAT2, BRAF, CDC42BPA, CDC42BPB, CDC42BPG, CDIPT, CDS1, CDS2, CEL, CHN1, CHN2, CHPT1, CIT, DAGLA, DAGLB, DEF8, DGAT1,
DGAT2, DGAT2L6, DGKA, DGKB, DGKD, DGKE, DGKG, DGKH, DGKI, DGKK, DGKQ, DGKZ, GAL3ST1, GMIP, KSR1, KSR2, LIPC, LIPE, LIPF, LIPG, LPL, MOGAT1, MOGAT2, MOGAT3, MYO9A,
MYO9B, PCYT1A, PDZD8, PGS1, PITPNM1, PLCB1, PLCB2, PLCB3, PLCB4, PLCD1, PLCD3, PLCD4, PLCE1, PLCG1, PLCG2, PLCH1, PLCH2, PLCZ1, PLEKHM1, PLEKHM1P1, PLEKHM3, PLPP1, PLPP2, PLPP3, PNLIP,
PNLIPRP1, PNLIPRP2, PNLIPRP3, PNPLA2, PNPLA3, PNPLA4, PRKCA, PRKCB, PRKCD, PRKCE, PRKCG, PRKCH, PRKCI, PRKCQ, PRKCZ, PRKD1, PRKD2, PRKD3, RACGAP1, RAF1, RAPGEF2, RASGRP1, RASGRP2, RASGRP3, RASGRP4,
RASSF1, RASSF5, ROCK1, ROCK2, SGMS1, SGMS2, SNTG1, STAC, STAC2, STAC3, TNS2, TRPC3, TRPC6, TRPC7, UNC13A, UNC13B, UNC13C, VAV1, VAV2, VAV3
